Organism: Homo sapiens
Source: Harmonizome dataset GeneRIF Biological Term Annotations
Set type: biological term
Association: gene-biological term associations from literature-supported statements describing functions of genes
Measurement: association by literature curation

Genes (21):
F3, GBP1, AKR1B10, PGGT1B, HIF1A, MIEN1, GJB1, FNTA, PTP4A3, KRAS, RAC1, SOS1, RHOA, RAP1GDS1, INS, RAP1B, APP, FDPS, COX10, RAP1A, ADORA2B

Gene list: prenylation
The covalent attachment of a prenyl group to a molecule; geranyl, farnesyl, or geranylgeranyl groups may be added. (Gene Ontology, GO_0097354)
